Organism: Rattus norvegicus
Source: Gene Ontology annotations
Aspect: molecular function
Evidence codes: IEA electronic annotation; ISO sequence orthology

Genes annotated directly (2):
- Prune1 (prune exopolyphosphatase 1): enables, IEA
- Rngtt (RNA guanylyltransferase and 5'-phosphatase): enables, IEA; ISO

GO term: inorganic triphosphate phosphatase activity
Catalysis of the reaction: H2O + inorganic triphosphate = diphosphate + phosphate.
Identifier: GO:0050355
Synonyms: tripolyphosphatase activity
Parent terms: is a pyrophosphatase activity
